PMC10345067-11523 2023 974 MOESM1 ESM.pdf-1-MEF2B MEF2B
Homo sapiens, Enrichr library Rummagene transcription factors

Study: PMC10345067
Set type: gene sets mined from supplementary tables of open-access papers
Resource: https://rummagene.com/

Genes (24):
- MEN1 (menin 1)
- MERTK (MER proto-oncogene, tyrosine kinase)
- MET (MET proto-oncogene, receptor tyrosine kinase)
- MITF (melanocyte inducing transcription factor)
- MKNK1 (MAPK interacting serine/threonine kinase 1)
- MLH1 (mutL homolog 1)
- MPL (MPL proto-oncogene, thrombopoietin receptor)
- MRE11 (MRE11 double strand break repair nuclease)
- MSH2 (mutS homolog 2)
- MSH3 (mutS homolog 3)
- MSH6 (mutS homolog 6)
- MST1R (macrophage stimulating 1 receptor)
- MTAP (methylthioadenosine phosphorylase)
- MTOR (mechanistic target of rapamycin kinase)
- MUTYH (mutY DNA glycosylase)
- MYCL (MYCL proto-oncogene, bHLH transcription factor)
- MYCLP1 (MYCL pseudogene 1)
- MYCN (MYCN proto-oncogene, bHLH transcription factor)
- MYD88 (MYD88 innate immune signal transduction adaptor)
- NBN (nibrin)
- NF1 (neurofibromin 1)
- NF2 (NF2, moesin-ezrin-radixin like (MERLIN) tumor suppressor)
- NFE2L2 (NFE2 like bZIP transcription factor 2)
- NFKBIA (NFKB inhibitor alpha)
